# vitamin transmembrane transport

Organism: Homo sapiens
Source: Gene Ontology annotations
Aspect: biological process
Evidence codes: IEA electronic annotation; IMP mutant phenotype

The process in which a vitamin is transported across a membrane. A vitamin is one of a number of unrelated organic substances that occur in many foods in small amounts and that are necessary in trace amounts for the normal metabolic functioning of the body.

Genes annotated directly (4):
- GC (GC vitamin D binding protein): involved in, IEA
- LMBRD1 (LMBR1 domain containing 1): involved in, IEA
- SCARB1 (scavenger receptor class B member 1): involved in, IMP (occurs in brain endothelium) PMID:11208913
- SLC19A4P (solute carrier family 19 member 4, pseudogene): involved in, IEA

Further genes annotated to more specific terms (15):
SLC19A3, SLC23A2, SLC19A2, SLC25A19, SLC23A1, SLC27A1, SLC22A2, SLC5A6, SLC47A1, SLC46A1, SLC22A1, SLC44A4, LRP2, ABCC5, SLC19A1

Identifier: GO:0035461
Synonyms: vitamin membrane transport
Parent terms: is a vitamin transport; is a transmembrane transport
Child terms with annotated genes: L-ascorbic acid transmembrane transport (2); pantothenate transmembrane transport (1); thiamine transmembrane transport (7); folate transmembrane transport (4); biotin import across plasma membrane (2)
